ZNF439
Homo sapiens, miEAA, miRTarBase mature

microRNAs (60):
- hsa-miR-181d-5p
- hsa-miR-6790-3p
- hsa-miR-3616-5p
- hsa-miR-6872-3p
- hsa-miR-6873-3p
- hsa-miR-3929
- hsa-miR-6741-3p
- hsa-miR-1307-3p
- hsa-miR-6778-3p
- hsa-miR-4480
- hsa-miR-125a-3p
- hsa-miR-500b-3p
- hsa-miR-6845-3p
- hsa-miR-6884-5p
- hsa-miR-4284
- hsa-miR-6890-3p
- hsa-miR-6821-3p
- hsa-miR-302e
- hsa-miR-485-5p
- hsa-miR-5001-3p
- hsa-miR-329-5p
- hsa-miR-376b-3p
- hsa-miR-526b-5p
- hsa-miR-4464
- hsa-miR-3922-5p
- hsa-miR-3691-3p
- hsa-miR-1264
- hsa-miR-4262
- hsa-miR-2467-5p
- hsa-miR-573
- hsa-miR-5581-3p
- hsa-miR-6833-3p
- hsa-miR-586
- hsa-miR-4701-5p
- hsa-miR-1304-5p
- hsa-miR-6894-3p
- hsa-miR-3934-5p
- hsa-miR-764
- hsa-miR-6809-3p
- hsa-miR-181a-5p
- hsa-miR-4638-5p
- hsa-miR-6765-5p
- hsa-miR-4763-5p
- hsa-miR-1304-3p
- hsa-miR-376a-3p
- hsa-miR-4772-3p
- hsa-miR-638
- hsa-miR-378a-5p
- hsa-miR-4713-3p
- hsa-miR-6747-3p
- hsa-miR-181c-5p
- hsa-miR-4478
- hsa-miR-4753-5p
- hsa-miR-4768-5p
- hsa-miR-769-3p
- hsa-miR-4748
- hsa-miR-3188
- hsa-miR-181b-5p
- hsa-miR-3975
- hsa-miR-450b-3p
